Transcription factor: KLF6 (KLF transcription factor 6)
Species: Homo sapiens
Database: ChEA3 tissue library, hematopoietic
Content: genes co-expressed with the factor in samples of this tissue

Co-expressed genes (300):
MCL1, JUN, FOSB, PPP1R15A, DUSP1, IER2, ANXA1, VIM, KLF2, PTGER4, ATF3, ZFP36, CSRNP1, MYADM, TSC22D3, JUNB, TRIB1, ADGRE5, MYO15B, PER1, JUND, FOS, FBRS, RP11-488L18.4, H1-10,
MIDN, CCNL1, FOSL2, TGOLN2, RHOB, SUN2, FMNL1, MAPK8IP3, H3-3B, BTG1, ARHGAP4, LRCH4, AHNAK, NFKBIZ, ATG16L2, HDAC10, ARHGEF1, LENG8, NPEPL1, TNFAIP3, CICP14, PNPLA2, ZC3H12A, RGCC, UBC,
IFFO2, RIN3, SERTAD2, PPP1R15B, INPPL1, RP3-431A14.4, CITED2, BRD2, PTP4A1, TBC1D9B, SRSF5, RP11-12A2.1, PLXNB2, MEF2D, MID1IP1, VSIR, ZYX, PARP10, GAS7, OS9, AC093162.5, HLA-B, CLCN7, ELF4, ITGB2,
ANAPC2, KLF4, OTUD1, SF1, STX11, HLA-C, OSBPL5, AHR, SH3BP1, IRS2, EFHD2, PLCB2, ZFAND5, SRRM2, GMIP, CLASRP, SPI1, LTB4R2, CHPF2, FUT4, HLA-A, PRAM1, SLC75A1, DGKZ, PIM3,
ACADVL, ARHGAP45, NBEAL2, GRK2, PREX1, STAT6, RASGRP2, ETS2, KCNAB2, MBD6, SLC38A10, SSH3, BCL6, PLEKHM2, DDX39B, TRA2B, APLP2, DLG4, STAC3, PBX2, CRIP1, HSPA5, KDM2A, MYO1F, RALGDS,
CARD9, LMF2, MYO1G, TCIRG1, WAS, LMNA, CCDC88B, RP11-1212A22.1, CH507-42P11.8, RNF166, PKD1P1, FRAT1, AKIRIN2, KLF13, DDX3X, CHMP4B, NFKBIA, ZDHHC8, MAN2B1, DUSP10, ARRB2, TLR2, ACAP3, CD99, ARHGAP33,
MBOAT7, CIC, BTG2, ARL8A, RAB5C, PLXND1, DMXL2, RAB44, RP5-966M1.6, EIF1, RELA, HOMER3, CTSZ, ADAM8, PBXIP1, PLK3, P2RY4, WASH5P, APOBR, CORO1A, FLNA, NFIL3, RELT, ACIN1, PARVG,
STX16, MYO9B, MARK2, MAPKAPK2, ITM2B, SYNGAP1, RP11-958N24.1, PIWIL4, RALY, NCOR2, EMB, ACTR1B, DOCK2, UBALD1, ZNF185, GAA, PTK2B, GRN, USF2, RASAL3, PPP1R12C, TPP1, ATXN1L, CYBA, ZNF316,
ATXN7L3, TEPSIN, TUBGCP6, EMILIN2, RNASET2, SPNS2, CFP, AIFM3, TYK2, ARHGDIA, LIMD2, TPT1, IRAK3, RGL2, MAN2C1, GNAI2, ESYT2, ARAP1, AKAP17A, TPPP, ITPRID2, RHPN1, BAHCC1, GNA15, HCAR3,
TMEM259, PI4KA, S100A10, TCF3P1, PIEZO1, FLII, MLLT6, FLT3, LYZ, TREM1, TSC22D4, PTGER2, TRBV8-2, PPTC7, STIMATE-MUSTN1, CSF3R, AKT1, ARRDC1, DCAF15, ZMIZ2, MYH9, RNF130, EHBP1L1, KIFC2, ARHGEF2,
CDKN1B, SGK1, CCDC188, PPAN-P2RY11, RPS6KA4, KMT2D, SUGP2, PITPNM1, AP5B1, FURIN, EMP3, TP53INP2, RGS14, LSM14B, HLX, CHD3, IMPDH1, MAP7D1, SPATA2L, CYTH1, SLC6A6, UBALD2, CFD, PELI1, NEURL4,
LAPTM5, CIRBP, REXO1, ATP6AP1, MYO18A, KB-1572G7.5, HNRNPL, SLC17A9, CNPY3, PPP1R9B, SBNO2, DENND3, HLA-E, PHF1, FES, DNM1P32, TNRC18, TLR4, IGKV1-22, LAMP1, ARHGAP30, ATF6B, KLF16, TMEM170B, BHLHE40
